Set: PMC2991311__F4
Species: Homo sapiens
Database: Harmonizome dataset PFOCR Pathway Figure Associations 2023
Description: Systems Biology Approach Uncovers Cellular Strategies Used by Methylobacterium extorquens AM1 During the Switch from Multi- to Single-Carbon Growth (Pathway Figure Optical Character Recognition, )
Study: PMC2991311
Link: https://pfocr.wikipathways.org/figures/PMC2991311__F4.html
Set type: pathway

Genes (10):
- ADA (adenosine deaminase)
- CAD (carbamoyl-phosphate synthetase 2, aspartate transcarbamylase, and dihydroorotase)
- CIT (citron rho-interacting serine/threonine kinase)
- CS (citrate synthase)
- HPR (haptoglobin-related protein)
- MAL (mal, T cell differentiation protein (MAL blood group))
- MICB (MHC class I polypeptide-related sequence B)
- PHB1 (prohibitin 1)
- RPE (ribulose-5-phosphate-3-epimerase)
- WAS (WASP actin nucleation promoting factor)
